# epithelial cilium movement involved in extracellular fluid movement

Organism: Xenopus tropicalis
Source: Gene Ontology annotations
Aspect: biological process
Evidence codes: IBA biological aspect of ancestor; ISS sequence or structural similarity

The directed, self-propelled movement of cilia of epithelial cells. Depending on the type of cell, there may be one or many cilia per cell. This movement is usually coordinated between many epithelial cells, and serves to move extracellular fluid.

Genes annotated directly (4):
- dnaaf11 (dynein axonemal assembly factor 11): acts upstream of or within, ISS
- spag17 (sperm associated antigen 17): involved in, IBA
- dnaaf19 (dynein axonemal assembly factor 19): involved in, IBA
- dnaaf4 (dynein axonemal assembly factor 4): involved in, IBA

Further genes annotated to more specific terms (6):
- ccdc39 (coiled-coil domain 39 molecular ruler complex subunit)
- ccdc40 (coiled-coil domain 40 molecular ruler complex subunit)
- LOC101731483
- LOC108648942
- ofd1 (oral-facial-digital syndrome 1)
- rfx3 (regulatory factor X3)

Identifier: GO:0003351
Parent terms: is a cilium movement; is a extracellular transport; is a microtubule-based transport
Child terms with annotated genes: epithelial cilium movement involved in determination of left/right asymmetry (7); cerebrospinal fluid circulation (1)
